# protein-glutamine glutaminase activity

Organism: Escherichia coli K-12
Source: Gene Ontology annotations
Aspect: molecular function
Evidence codes: EXP inferred from experiment; IBA biological aspect of ancestor; IDA direct assay; IEA electronic annotation; IMP mutant phenotype

Catalysis of the reaction: L-glutaminyl-[protein] + H2O = L-glutamyl-[protein] + NH4+.

Genes annotated directly (1):
- cheB (protein-glutamate methylesterase/protein glutamine deamidase): enables, IDA PMID:2033064; EXP PMID:6300110; IMP PMID:6304723; IEA; 1 more

Identifier: GO:0050568
Parent terms: is a hydrolase activity, acting on carbon-nitrogen (but not peptide) bonds, in linear amides; is a catalytic activity, acting on a protein
